# SM1R.aap

Organism: Caenorhabditis elegans
Source: WormBase anatomy annotations

post-embryonic cell of pedigree SM1R.aap

Genes expressed here (1):
- dig-1 (Mesocentin): WBPaper00028377

Identifier: WBbt:0007301
Parent terms: is a post-embryonic cell
